Organism: Canis lupus familiaris
Source: Gene Ontology annotations
Aspect: biological process
Evidence codes: IBA biological aspect of ancestor; IEA electronic annotation; ISS sequence or structural similarity

Genes annotated directly (4):
- FUT9 (fucosyltransferase 9): involved in, ISS; IEA
- ARHGAP35 (Rho GTPase activating protein 35): involved in, ISS; IEA
- RAPGEF2 (Rap guanine nucleotide exchange factor 2): involved in, ISS
- RAPGEF1 (Rap guanine nucleotide exchange factor 1): involved in, IBA

Genes annotated directly: involved in, IEA (32):
- NTRK3 (neurotrophic receptor tyrosine kinase 3)
- BDNF (brain derived neurotrophic factor)
- NTRK2 (neurotrophic receptor tyrosine kinase 2)
- APBB1 (amyloid beta precursor protein binding family B member 1)
- PRKCI (protein kinase C iota)
- PTK2B (protein tyrosine kinase 2 beta)
- SETX (senataxin)
- PLA2G3 (phospholipase A2 group III)
- DDR2 (discoidin domain receptor tyrosine kinase 2)
- NDNF (neuron derived neurotrophic factor)
- EP300 (E1A binding protein p300)
- MARK2 (microtubule affinity regulating kinase 2)
- NTRK1 (neurotrophic receptor tyrosine kinase 1)
- TOX (thymocyte selection associated high mobility group box)
- CBFA2T2 (CBFA2/RUNX1 partner transcriptional co-repressor 2)
- RETREG3 (reticulophagy regulator family member 3)
- WNT5A (Wnt family member 5A)
- TWF1 (twinfilin actin binding protein 1)
- RYK (receptor like tyrosine kinase)
- TNN (tenascin N)
- NCKIPSD (NCK interacting protein with SH3 domain)
- CAMK1 (calcium/calmodulin dependent protein kinase I)
- STMN2 (stathmin 2)
- DAB2IP (DAB2 interacting protein)
- PTK7 (protein tyrosine kinase 7 (inactive))
- DDR1 (discoidin domain receptor tyrosine kinase 1)
- ABL2 (ABL proto-oncogene 2, non-receptor tyrosine kinase)
- FES (FES proto-oncogene, tyrosine kinase)
- AVIL (advillin)
- CAMK1D (calcium/calmodulin dependent protein kinase ID)
- APOE (apolipoprotein E)
- PLK5 (polo like kinase 5 (inactive))

Genes annotated directly: involved in, IBA; IEA (4):
SCARF1, LRRC7, TWF2, RIT2

Further genes annotated to more specific terms (10):
PACSIN1, CAPRIN2, ATOH7, CAPRIN1, ZFP91, COBL, BMP7, CUX2, DBNL, ALK

GO term: positive regulation of neuron projection development
Any process that increases the rate, frequency or extent of neuron projection development. Neuron projection development is the process whose specific outcome is the progression of a neuron projection over time, from its formation to the mature structure. A neuron projection is any process extending from a neural cell, such as axons or dendrites (collectively called neurites).
Identifier: GO:0010976
Parent terms: is a regulation of neuron projection development; is a positive regulation of cell projection organization
Regulates: positively regulates neuron projection development
Child terms with annotated genes: positive regulation of dendritic spine morphogenesis (4); positive regulation of neuron projection regeneration (2); positive regulation of dendrite development (5); positive regulation of axon guidance (1)
